Organism: Homo sapiens
Source: Harmonizome dataset HPO Gene-Disease Associations
Set type: phenotype
Association: gene-phenotype associations by mapping disease genes to disease phenotypes
Measurement: association by data aggregation

Genes (23):
- ASCL1 (achaete-scute family bHLH transcription factor 1)
- BDNF (brain derived neurotrophic factor)
- BRAF (B-Raf proto-oncogene, serine/threonine kinase)
- EDN3 (endothelin 3)
- GABRD (gamma-aminobutyric acid type A receptor subunit delta)
- GDNF (glial cell derived neurotrophic factor)
- GPC3 (glypican 3)
- GPC4 (glypican 4)
- KCNAB2 (potassium voltage-gated channel subfamily A regulatory beta subunit 2)
- MLH1 (mutL homolog 1)
- MSH2 (mutS homolog 2)
- MSH6 (mutS homolog 6)
- NME1 (NME/NM23 nucleoside diphosphate kinase 1)
- PALB2 (partner and localizer of BRCA2)
- PHOX2B (paired like homeobox 2B)
- PMS2 (PMS1 homolog 2, mismatch repair system component)
- PRDM16 (PR/SET domain 16)
- PTPN11 (protein tyrosine phosphatase non-receptor type 11)
- RAF1 (Raf-1 proto-oncogene, serine/threonine kinase)
- RET (ret proto-oncogene)
- RUNX1 (RUNX family transcription factor 1)
- SDHB (succinate dehydrogenase complex iron sulfur subunit B)
- SKI (SKI proto-oncogene)

Gene set: peripheral primitive neuroectodermal neoplasm
A primitive neuroectodermal neoplasm that occurs extracranially in soft tissue and bone. (Human Phenotype Ontology, HP_0030067)
Link: http://compbio.charite.de/hpoweb/showterm?id=HP:0030067
